3-hydroxyisobutyrate dehydrogenase activity
Escherichia coli K-12, Gene Ontology annotations

Catalysis of the reaction: 3-hydroxy-2-methylpropanoate + NAD+ = 2-methyl-3-oxopropanoate + NADH + H+.

Identifier: GO:0008442
Parent terms: is a oxidoreductase activity, acting on the CH-OH group of donors, NAD or NADP as acceptor
Aspect: molecular function
Evidence codes: IDA direct assay

Genes annotated directly (1):
- ydfG (3-hydroxy acid dehydrogenase YdfG): enables, IDA PMID:12535615
